# TG(15:0/22:2(13Z,16Z)/20:3n6)

Organism: Homo sapiens
Source: Harmonizome dataset HMDB Metabolites of Enzymes
Set type: metabolite
Association: protein-metabolite associations by manual literature curation
Measurement: association by literature curation

Genes (34):
PNPLA4, APOA1, APOC3, APOA5, LIPC, MGLL, CPT2, CD36, SLC27A1, CES1, CETP, CPT1A, DGAT1, LIPF, PNPLA3, DGAT2, APOA4, MOGAT1, CPT1B, APOB, PLB1, PNLIPRP2, MOGAT3, MTTP, PNLIP,
APOE, LIPA, CEL, PNLIPRP1, LIPE, LPL, MOGAT2, P4HB, LIPG

Link: http://www.hmdb.ca/metabolites/HMDB43557
